Organism: Homo sapiens
Source: Enrichr library COVID-19 Related Gene Sets 2021
Set type: gene sets from coronavirus studies: infection signatures, host interactors and screen hits
Resource: https://maayanlab.cloud/covid19/

Genes (412):
NDUFAF2, RPL26, TAX1BP3, SRSF3, ARL8A, NDUFA1, LSM3, RAB8A, RPS3A, EN2, PPP1R15A, SRP19, KLRG1, FKBP2, RPL37A, LAP3, ICAM1, IP6K2, PLD6, RPL17, LCN2, DYRK4, MITD1, BRK1, RBM8A,
TNFRSF9, LETM2, IL6, NDUFS4, SRSF5, CXCL1, MUC6, EIF4E2, CACNG8, RPL23, ENY2, DNAJA1, CELF5, YBX1, MAGOH, TBCA, RPL35, UBE2L6, MRPS18C, COA6, IFITM2, NDUFB3, EFNA1, TAF13, HNRNPH1,
SEC61B, NUCLEOLIN, CCDC12, APIP, COXFA4, CHRNB1, TCAP, C1S, BFAR, UBAC2, MFAP1, UNC5CL, HMGN3, RPL11, IER3, CAMK2N1, PTMA, CWC15, C1R, MRPS17, STAU1, MRPS22, HSBP1, FAM32A, RPL35A,
FAM162A, HOXC6, HTATIP2, FAM227B, IFT54, DTD1, VAMP8, LSM6, HNRNPAB, PINX1, MYL6, IGFBP3, CTNNBL1, RPL31, CD99, LRG1, TOMM22, ZRSR2, RPS7, F3, NPHP1, SSU72, RANBP1, STC2, MRPL51,
NUBP1, NDUFS6, APOL1, NDUFAF1, SEC11C, DPY30, DMKN, ADI1, PTMS, SPSB1, TOMM7, TMEM242, STX4, LSM5, EIF5B, ARPC5L, MRPS5, HABP4, NSA2, TMEM126B, CFB, NOP16, RPL15, PTGR1, NUDCD2,
VAMP2, SNRPD1, CHGB, S100A11, RPS10, RPL5, RPS8, GFPT2, BRI3, AIG1, GTF3C6, RPS4X, DNAJA2, MAGOHB, TSC22D3, PLAU, RPS14, PIGF, HSPA1A, OAZ2, ZMAT2, S100P, TPT1, WBP1, TCEAL3,
PSAT1, CYB5A, LYAR, RPS25, TIMM44, TMSB15B, NDUFA12, POLR2J, TSNAXIP1, SRGN, PTPRE, AKR1C1, CXCL3, CHGA, MORF4L1, RALB, RSPH1, TAF1D, ACP1, HMGN1, NDUFB1, OCIAD2, PSMC1, NDUFA5, RPP40,
LPCAT1, SNAI1, PNRC2, TM2D1, GPATCH4, SPCS2, HOXC5, DYNC1LI2, CDC26, HOXB7, CYSTM1, HSBP1L1, RBMX2, PSENEN, RPL22, DERL2, CHCHD7, CNIH4, ANP32B, SAA2, SOD2, UCHL3, SOCS3, NFKB1, RPL6,
TOM1L1, PLA2G4C, ZDHHC11, COX7C, ZBTB7A, SH3KBP1, TMA7, POLR2J2, PDCD5, CAPN12, VKORC1L1, PGD, NDUFB4, PRRX2, SRSF4, COX14, DNAJB11, IL32, CKS1B, PFDN6, FAAH2, CFDP1, CXCL5, UPF3A, SVIP,
POU2F2, MRFAP1, NDUFC1, DZIP1L, KGD4, ANP32E, MRPL33, PSMA5, DYNLT1, MED10, OPTN, ZNG1B, SPTSSA, RPP30, POLR2K, NMI, SRP14, SDCCAG8, NGF, CXCL2, BLOC1S4, TCEAL4, SAT1, PHAX, PARK7,
RER1, PLEKHG6, SNRPD2, SNRPA1, RPL38, RPL12, DRC8, SMIM7, HNRNPM, TMA16, IRF1, COX19, BCCIP, ASIC3, TAF15, GAR1, DNAJC8, VCF2, HNRNPR, ORC6, GOLM1, NDUFA8, LAMTOR2, HSPB6, DYNLRB1,
HNRNPC, CREG2, HMGN2, TSR2, RCN3, CWC25, EBNA1BP2, HNRNPA2B1, RPS27, SDC4, SAMD15, UQCRH, HNRNPH3, EIF2S2, UXS1, STAC3, CCL2, HEBP1, ANKLE2, UBL5, TXNDC17, RAB33A, POLR3F, LRRFIP2, FGB,
COX6C, DDX27, DCTN6, NNMT, CHMP4A, MRPL22, MAP2K7, ITGB1BP1, TCEAL8, CA11, SOWAHD, NREP, NPHS1, PAQR6, TCEAL1, SENP3, QSOX2, BUD31, SCIN, PDGFRL, TOB2, SNRPG, NUPR1, CHMP3, PGAM1,
VPS72, NDUFS5, RAB13, RHOV, GADD45A, RPS4Y1, GTF2A2, SLC6A12, TRMT112, HOXA4, TBCE, MYZAP, BEX2, ICA1, CHCHD1, ULK4, FAM167B, IRAK2, BCL10, COMMD3, UBE2I, ACIN1, GIP, VEGFA, DBI,
MRPS21, U2AF1L4, EIF5AL1, ITGAE, DAZAP1, G0S2, PSME2, SNRNP27, FTH1, SAP18, RASL10B, IGFBP1, ANP32A, NDUFB6, RPL22L1, RPL26L1, RPS6, ZNG1A, RPS27L, UBE2L3, PDAP1, EXOSC8, RGS10, ITGB1BP2, UQCR10,
IFT20, FGFBP3, TPM2, RRS1, PTRH2, GBP2, TIMM21, BBIP1, RPL41, TNFAIP2, TSPYL2, ERICH1, DECR1, TMEM165, MEA1, NFKBIA, RPL27, DDIT3, COX20, TMEM186, NCBP2, HOXC9, LSM1, CCDC59, MED19,
FGG, IMMP1L, NFKB2, HNRNPD, SNRPD3, BEX4, SSBP1, MAFF, KDELR1, TNFAIP3, PIN4, NME2

Gene list: 500 genes up-regulated by SARS-CoV-2 in A549-ACE2 cells from GSE154613 terfenadine
Study: GSE154613
